TBRG1 (Homo sapiens): relations recorded in MSigDB transcription factor motif sets

TBRG1 has its expression controlled by ATP12A; NF1; ZEB1.